Organism: Homo sapiens
Source: Gene Ontology annotations
Aspect: cellular component
Evidence codes: IDA direct assay; IEA electronic annotation

Genes annotated directly (6):
- ORC1: part of, IDA PMID:17716973
- ORC2: part of, IDA PMID:17716973; IEA
- ORC3: part of, IDA PMID:17716973
- ORC4: part of, IDA PMID:17716973; IEA
- ORC5: part of, IDA PMID:17716973; IEA
- ORC6: part of, IDA PMID:17716973

Further genes annotated to more specific terms (2):
LRWD1 MCM2

GO term: origin recognition complex
A multisubunit complex that is located at the replication origins of a chromosome.
Identifier: GO:0000808
Synonyms: ORC; origin of replication recognition complex
Parent terms: is a protein-containing complex; part of chromosome
Child terms with annotated genes: nuclear origin of replication recognition complex (8)
